Gene list: TG(22:1(13Z)/18:2(9Z,12Z)/20:3n6)
Species: Homo sapiens
Database: Harmonizome dataset HMDB Metabolites of Enzymes
Link: http://www.hmdb.ca/metabolites/HMDB51668
Set type: metabolite
Association: protein-metabolite associations by manual literature curation
Measurement: association by literature curation

Genes (34):
- APOA1 (apolipoprotein A1)
- APOA4 (apolipoprotein A4)
- APOA5 (apolipoprotein A5)
- APOB (apolipoprotein B)
- APOC3 (apolipoprotein C3)
- APOE (apolipoprotein E)
- CD36 (CD36 molecule (CD36 blood group))
- CEL (carboxyl ester lipase)
- CES1 (carboxylesterase 1)
- CETP (cholesteryl ester transfer protein)
- CPT1A (carnitine palmitoyltransferase 1A)
- CPT1B (carnitine palmitoyltransferase 1B)
- CPT2 (carnitine palmitoyltransferase 2)
- DGAT1 (diacylglycerol O-acyltransferase 1)
- DGAT2 (diacylglycerol O-acyltransferase 2)
- LIPA (lipase A, lysosomal acid type)
- LIPC (lipase C, hepatic type)
- LIPE (lipase E, hormone sensitive type)
- LIPF (lipase F, gastric type)
- LIPG (lipase G, endothelial type)
- LPL (lipoprotein lipase)
- MGLL (monoglyceride lipase)
- MOGAT1 (monoacylglycerol O-acyltransferase 1)
- MOGAT2 (monoacylglycerol O-acyltransferase 2)
- MOGAT3 (monoacylglycerol O-acyltransferase 3)
- MTTP (microsomal triglyceride transfer protein)
- P4HB (prolyl 4-hydroxylase subunit beta)
- PLB1 (phospholipase B1)
- PNLIP (pancreatic lipase)
- PNLIPRP1 (pancreatic lipase related protein 1)
- PNLIPRP2 (pancreatic lipase related protein 2 (gene/pseudogene))
- PNPLA3 (patatin like domain 3, 1-acylglycerol-3-phosphate O-acyltransferase)
- PNPLA4 (patatin like domain 4, phospholipase and triacylglycerol lipase)
- SLC27A1 (solute carrier family 27 member 1)
